Gene set: Broad thumbs
Species: Homo sapiens
Database: Enrichr library DisGeNET
Set type: genes associated with a disease
Resource: https://www.disgenet.org

Genes (42):
- ACAN (aggrecan)
- COL2A1 (collagen type II alpha 1 chain)
- CREBBP (CREB binding lysine acetyltransferase)
- DVL1 (dishevelled segment polarity protein 1)
- EED (embryonic ectoderm development)
- EP300 (EP300 lysine acetyltransferase)
- EZH2 (enhancer of zeste 2 polycomb repressive complex 2 subunit)
- FGF9 (fibroblast growth factor 9)
- FGFR1 (fibroblast growth factor receptor 1)
- FGFR2 (fibroblast growth factor receptor 2)
- FLNA (filamin A)
- FLNB (filamin B)
- G6PC3 (glucose-6-phosphatase catalytic subunit 3)
- GDF5 (growth differentiation factor 5)
- GJA5 (gap junction protein alpha 5)
- GJA8 (gap junction protein alpha 8)
- GLI3 (GLI family zinc finger 3)
- GPC3 (glypican 3)
- GPC4 (glypican 4)
- KCNH1 (potassium voltage-gated channel subfamily H member 1)
- LIG4 (DNA ligase 4)
- MED12 (mediator complex subunit 12)
- MEGF8 (multiple EGF like domains 8)
- MEIS2 (Meis homeobox 2)
- NOG (noggin)
- NSD1 (nuclear receptor binding SET domain protein 1)
- NSUN2 (NOP2/Sun RNA methyltransferase 2)
- NXN (nucleoredoxin)
- OTUD6B (OTU deubiquitinase 6B)
- PRKD1 (protein kinase D1)
- RAB23 (RAB23, member RAS oncogene family)
- RBM8A (RNA binding motif protein 8A)
- ROR2 (ROR family WNT receptor 2)
- SALL1 (spalt like transcription factor 1)
- SMO (smoothened, frizzled class receptor)
- SNIP1 (Smad nuclear interacting protein 1)
- SRCAP (Snf2 related CREBBP activator protein)
- SUMF1 (sulfatase modifying factor 1)
- SUZ12 (SUZ12 polycomb repressive complex 2 subunit)
- TBL1XR1 (TBL1X/Y related 1)
- USP9X (ubiquitin specific peptidase 9 X-linked)
- WNT5A (Wnt family member 5A)
